Organism: Homo sapiens
Source: Harmonizome dataset GeneRIF Biological Term Annotations
Set type: biological term
Association: gene-biological term associations from literature-supported statements describing functions of genes
Measurement: association by literature curation

Genes (793):
NCR1, IRF5, IDDM8, MAP2K4, CXCR3, CD2, F2, GZMB, CCL18, AREG, TREM1, HLA-G, CASP12, ANXA1, CSF2, CCL19, CLEC5A, ESR1, NKAPL, ATG16L1, KIR2DL2, SDC3, PPARG, ITGB1, AKT1,
ESR2, HAMP, HDAC1, PTHLH, TNFSF11, MMP9, DCK, TPT1, MSR1, COTL1, B4GALT1, HLA-DRB4, CALR, PDCD1, MIA3, APOM, CD101, MAPK1, HTR2A, ADAMTS4, RAF1, TNFRSF13C, AHSG, TNFRSF25, HSD11B2,
IL37, CYP1A2, ARL15, MSRA, AMH, TNFRSF10B, LCE3B, HRH4, BIRC5, TAGAP, NGFR, ILF3, IL10, MIR222, CCL20, ADORA3, OGG1, CD226, BGLAP, EGFR, BMX, LEPR, ADIPOQ, APOB, DHFR,
TERT, ITCH, GHSR, CD44, KLRC1, BACH2, IL20, SPHK1, HEXB, ACP1, DNASE1, LPAR3, CHAT, CD14, CMKLR1, FPR1, CDK5RAP2, EBAG9, FAP, PFKFB3, IL34, SERPINA1, CXCL8, MAP3K5, NRP1,
INHBA, BRAF, ZAP70, RELA, TPMT, MALT1, H19, TLR7, IL2RB, MIR499A, PTPN22, A1BG, TGFB1, F2RL1, CLU, HSPB8, CCL26, ITGA9, CXCL16, KLRD1, SH3RF1, CTNNB1, IL26, TF, NOD1,
TAC1, MPO, PTPN11, CLEC4E, HSP90AA1, MEFV, ANXA2, GSTP1, HSPA4, MYC, IL6R, WNT5A, TNF, MYD88, SLC2A3, ITPR2, MAP3K2, TRB, TNFRSF10D, NOS3, ADAM10, NPY, HSP90B1, NCR2, IGHV1-69,
PEBP1, HLA-B, MIR223, OLR1, PARP1, PTK2, FAS, ORM1, EGR1, LTB4R2, NFKBIL1, C5AR1, IL17RA, CD86, KLF12, HLA-DQB1, CXCL9, CCR7, CFTR, MIR323A, LGALS9, TRAF3IP2, GSDMB, HEXA, MIF,
ALOX15, SEMA3A, GSTM1, SELENOS, RPS6KA5, VIP, CD200R1, EGF, NEWENTRY, ACKR3, TGFBI, PTX3, TNFRSF11B, ADM, IL36B, ELAVL1, ATP1A1, VEGFA, MIR221, IGHV3-7, C1QC, ANGPTL2, ITGB2, RB1, NLRP1,
SELE, SOST, KCNK5, TPP1, NR1H2, GSTT1, LTA, MAPK14, NPHS1, RNASE2, NR3C1, CCN1, KIR2DS2, FLT1, HAVCR2, CASC3, S1PR1, TNFRSF1B, TNFSF15, ALOX5, IL7R, TYMP, LVRN, MIR132, ERBB2,
SUMO4, NCAM1, PLA2G4A, TNFSF13B, PTPRJ, KIR2DL1, TLR10, TP53, NPSR1, HOXD9, BCL2L1, VIM, MTRR, RTKN2, CABIN1, TIMP1, GNAQ, GC, BAK1, SIGLEC1, FLT3LG, TP53AIP1, TRPC5, CCL7, FLT3,
PPBP, RHOA, MMP12, KLRB1, CDK6, MITF, TNFRSF9, GRP, MIR16-1, TNC, CD276, IGF1, HSPA5, MPG, PDCD5, FKBP5, XIAP, JAK2, CSF1R, TNFRSF18, AR, FCAR, UNC5B, APOE, CALCA,
CIITA, SIRT6, TNFSF9, IL12B, C1QA, ENGASE, CRP, MMP13, MMP7, PIK3CD, STEAP4, CLEC4A, TYMS, BBC3, BMP4, FPR2, CD1D, CX3CR1, SLC22A5, BTNL2, SIAE, IL32, DNASE2, CCR9, HLA-C,
CD38, GDF15, RELN, ITGA4, BID, MDK, IL13, GABPA, PERP, C1QB, NAT2, RUNX1, PIN1, LDLR, HLA-DRB1, CCL3L1, MAPK9, IGF2, AGER, MAPK8, E2F2, NPPC, PTGS2, EPAS1, PGF,
CALCRL, BLTP1, CCN2, IL23A, NOX1, ANGPT2, MIR155, AHR, NFKBIE, SPA17, TLR8, ACTA2, TLR9, CRH, MRPL17, ENO1, SYK, ABCC11, ICOS, MBD4, MYO9B, NAMPT, CLEC12A, CD34, VDR,
DDX39B, CXCL5, IFNG, CSF1, ZC3HC1, MIA, CRYGD, FCN1, LTB4R, SLIT3, PTPRC, ADA, ILK, GPI, IL6, TNFRSF14, FCN3, S100A12, DEK, FCGR3B, IL4, NOTCH4, CD80, IL23R, BTK,
MTOR, ADRB3, CHGA, FCGR1A, CD6, A2M, LGALS2, CCL3, ADAD1, IL24, ID2, PDCD1LG2, TRAF6, HPSE, NADSYN1, EFEMP2, KIR2DS4, IL18R1, PON1, CIP2A, PRKDC, DEFA3, MACIR, THBS1, XCL1,
SLAMF7, CDKN1A, IRAK1, NIN, CTSK, IL27, CASTOR1, ACE, MICA, HLA-DPB1, NFATC1, BIRC3, TNFRSF17, IL18, TYRO3, IL7, NOD2, CX3CL1, FADD, CD47, ITGB5, TNFRSF10A, RETN, FCGR2B, AFF3,
HFE, SERPINE1, CD4, HIF1A, LILRB1, TNFRSF6B, RDX, KREMEN1, CCR2, LTB, MUC1, TNFRSF11A, RAC1, GP6, NCF4, SPAG16, MDM2, JAG1, IL2, LTBR, CLEC16A, ADIPOR1, S100A8, REL, LPAR1,
SFTPD, OSMR, NFKBIA, TNFSF8, CDH11, HMOX1, CCR5, IL16, TREX1, FZD5, HMGB1, EMCN, CFH, CCL4, TRPV1, CD209, ADAM15, MBP, ANGPT1, AIRE, MBL2, PGLYRP1, MIR146A, CCR4, TAB2,
LEPQTL1, IL15, BCL2L11, HLA-DRA, S1PR2, MS4A1, C4B, CD200, IL2RA, MAP2K7, STAT5A, HLA-DMA, SLC22A4, FLG, AIF1, SIGIRR, ITGAV, LRP1, S100A9, XRCC1, ROBO3, NRP2, LILRA3, CHI3L1, SOCS1,
NLRP3, DNMT3B, PTGES, CAT, IL33, JUN, SYVN1, LAIR1, P2RX7, MSN, S1PR3, ADAM17, SNAI1, ARRB2, IL12A, SNAI2, LRP2, MIR346, C3, IFN1@, TRAF4, LEP, FCRL3, DHODH, ZC3H12A,
CHRM3, GNB3, F3, PLA2G2A, AFP, IKBKE, TBX21, PLAU, DHCR7, MIR124-1, ADRB2, PRKCD, CD68, TLR4, MTHFR, HP, SAA1, ADORA2A, TXNDC5, XBP1, FCGR3A, PSMB7, CCRL2, MMP3, TNIP3,
SFRP5, CD40LG, TNNI3, STAT1, PADI2, ZFP36, PRL, MAPK3, GGH, ARG1, TEK, HDAC2, PSTPIP1, BTLA, CREBBP, MMP2, PTPN2, REG1A, CHID1, RAP1A, INHA, C5, TAP2, RAD51B, CD244,
KPNA1, NPPB, FOXP3, XDH, CCL25, TIMP3, NOS2, CD58, SPP1, CREB1, TNFRSF12A, SLC11A1, CD69, BCL2, COMP, FSTL1, CD163, PRTN3, FASLG, CTSB, IL22, CST3, GPX1, F2R, GFAP,
TAP1, PRG4, AICDA, EDN1, BPI, CD36, CCL23, BMP5, GUSB, FN1, SAA@, CETP, CXCR4, RASGRP4, IFNGR1, PRLR, PIK3CA, MSH6, DDIT3, LCE3C, COL2A1, ATIC, TIMD4, PML, FABP4,
MIR155HG, PTGS1, BSG, BAD, CDH5, APOA1, ENG, CCL5, SUMO1, CHRNA7, RPS6KA4, CCL22, UNC13D, CFLAR, CCN6, SEMA3C, SERPINH1, ACAN, PRDM1, ABCB1, PSMB9, ITGAM, FOS, PLD1, TIRAP,
CUL1, PTH, CPA6, CCL21, CNR1, ITGA1, ICAM1, CPAP, BANK1, HNRNPA2B1, FCGR2A, UNC5C, CCL2, TACR1, OSM, IL9R, MIR125B1, ATM, SNAPIN, DEFA1, RARRES2, LRP5, KLRK1, MERTK, UNG,
CLEC7A, BLK, AMPD1, CARD8, CD83, S100A4, TNFSF10, CXCL10, SH2D2A, IL17RC, TLR3, KLRC2, GSN, STXBP6, NR1H3, ETS1, CCR1, LGALS3, MIR451A, HGF, HSPD1, SOD1, FOXJ3, IL21, ADAMTS5,
VIPR1, CCL24, PTH1R, TPSAB1, TLR5, CD40, IRF1, CYP7B1, PADI4, CNR2, PRKCZ, NEDD9, NAA25, CP, JAM3, TSLP, FPGS, SPHK2, MUC7, TNFRSF1A, IL1B, IFNA2, CCR3, ANPEP, LAMP3,
SP1, TLR2, CXCL13, HAVCR1, IL4R, CD28, CCL11, IL1RN, PLB1, VTCN1, IL17F, CCR6, CTSS, TNIP1, CXCL12, PIK3CG, DKK1, CCL13, NTN1, MMP14, TNFSF14, FOXO3, PRKCH, CD27, PROC,
TRPC1, MMP1, TRAF2, TNFSF12, VCAM1, TCTA, CLOCK, ACP5, GDF5, APLN, TIA1, DLL1, SELP, MTNR1B, TNFSF13, CR1, PTGER2, CTLA4, DPP4, EFNB1, STAT4, EZR, TNFRSF8, GHRL, TNFAIP3,
KIR2DL3, IL36A, RAMP2, SLC19A1, MIR20A, IL21R, IL1A, IL17A, CD63, CD274, NFKB1, TBX5, HLA-DMB, FCRLA, RBP4, BCL6, TRAF1, STAT3

Gene set: rheumatoid
